Phenotype: convulsive seizures
Species: Mus musculus
Database: Mouse Genome Informatics, Mammalian Phenotype annotations of single-gene genotypes
Description: seizures characterized by uncontrolled motor activity
Identifier: MP:0000947
Synonyms: convulsions; Convulsive
Parent terms: is a seizures
Child terms with annotated genes: myoclonus (32); audiogenic seizures (23); tonic seizures (26); clonic seizures (16); tonic-clonic seizures (63)

Genes whose perturbation gives this phenotype (51):
- Adam22 (a disintegrin and metallopeptidase domain 22): Adam22<tm1Sag>/Adam22<tm1Sag> PMID:15876356
- Adora2b (adenosine A2b receptor): Adora2b<tm1.1(KOMP)Vlcg>/Adora2b<+>
- Ank3 (ankyrin 3, epithelial): Ank3<tm1Bnt>/Ank3<tm1Bnt> PMID:9832557
- Atp1a3 (ATPase, Na+/K+ transporting, alpha 3 polypeptide): Atp1a3<Myk>/Atp1a3<+> PMID:19666602
- Braf (B-Raf proto-oncogene, serine/threonine kinase): Braf<tm1Bbd>/Braf<+> PMID:21383153
- Bsn (bassoon): Bsn<tm1Gund>/Bsn<tm1Gund> PMID:12628169
- Cacnb4 (calcium channel, voltage-dependent, beta 4 subunit): Cacnb4<lh>/Cacnb4<lh>
- Cnp (2',3'-cyclic nucleotide 3' phosphodiesterase): Cnp<tm1(cre)Kan>/Cnp<tm1(cre)Kan> PMID:12590258
- Cyb5d1 (cytochrome b5 domain containing 1): Cyb5d1<tm1.1(KOMP)Vlcg>/Cyb5d1<tm1.1(KOMP)Vlcg>
- Dbnl (drebrin-like): Dbnl<tm1Jwnd>/Dbnl<+> PMID:16601697
- Dnm1 (dynamin 1): Dnm1<Ftfl>/Dnm1<Ftfl> PMID:20700442
- Dnmt3a (DNA methyltransferase 3A): Dnmt3a<tm1b(KOMP)Wtsi>/Dnmt3a<+>
- Fmr1 (fragile X messenger ribonucleoprotein 1): Fmr1<tm1Cgr>/Y PMID:11918288
- Gng3 (guanine nucleotide binding protein (G protein), gamma 3): Gng3<tm1.1Rbs>/Gng3<tm1.1Rbs> PMID:15314181
- Grm7 (glutamate receptor, metabotropic 7): Grm7<m1Btlr>/Grm7<m1Btlr>
- Hdac4 (histone deacetylase 4): Hdac4<Gt(OST361114)Lex>/Hdac4<Gt(OST361114)Lex> PMID:19672313
- Hexa (hexosaminidase A): Hexa<tm1Grv>/Hexa<tm1Grv> PMID:14972652
- Hprt1 (hypoxanthine phosphoribosyltransferase 1): Hprt1<tm1Detl>/Hprt1<tm1Detl> PMID:9413985; Hprt1<tm1Detl>/Y PMID:9413985
- Iqsec2 (IQ motif and Sec7 domain 2): Iqsec2<em1Frk>/Y PMID:31978606
- jb (juvenile bare): jb/jb PMID:9656467
- Kcna1 (potassium voltage-gated channel, shaker-related subfamily, member 1): Kcna1<mceph>/Kcna1<mceph> PMID:14686897; Kcna1<tm1Tem>/Kcna1<tm1Tem> PMID:17250763
- Kcnj11 (potassium inwardly rectifying channel, subfamily J, member 11): Kcnj11<tm1Sse>/Kcnj11<tm1Sse> PMID:11375491
- Loxl1 (lysyl oxidase-like 1): Loxl1<tm1.1(KOMP)Vlcg>/Loxl1<tm1.1(KOMP)Vlcg>
- Mag (myelin-associated glycoprotein): Mag<tm1.1(KOMP)Vlcg>/Mag<tm1.1(KOMP)Vlcg>
- Mbp (myelin basic protein): Mbp<shi-mld+>/Mbp<shi-mld+> PMID:1371758
- Myo3b (myosin IIIB): Myo3b<tm1b(EUCOMM)Hmgu>/Myo3b<tm1b(EUCOMM)Hmgu>
- Nrcam (neuronal cell adhesion molecule): Nrcam<tm2e.1(KOMP)Wtsi>/Nrcam<tm2e.1(KOMP)Wtsi>
- Otx1 (orthodenticle homeobox 1): Otx1<tm1Asim>/Otx1<tm1Asim> PMID:8841200
- Pcmt1 (protein-L-isoaspartate (D-aspartate) O-methyltransferase 1): Pcmt1<tm1Shs>/Pcmt1<tm1Shs> PMID:9482793
- Plcb1 (phospholipase C, beta 1): Plcb1<tm1Hssh>/Plcb1<tm1Hssh> PMID:9305844
- Pmp22 (peripheral myelin protein 22): Pmp22<Tr>/Pmp22<+> PMID:24539699; Pmp22<tm1Ueli>/Pmp22<tm1Ueli> PMID:7581450
- Rgsc73: Rgsc73/Rgsc73<+>
- Rnd3 (Rho family GTPase 3): Rnd3<Gt(OST364657)Lex>/Rnd3<Gt(OST364657)Lex> PMID:21552537
- Rnf10 (ring finger protein 10): Rnf10<tm1b(KOMP)Wtsi>/Rnf10<tm1b(KOMP)Wtsi>
- Scg5 (secretogranin V): Scg5<tm1Led>/Scg5<tm1Led> PMID:12021197
- Scn1a (sodium channel, voltage-gated, type I, alpha): Scn1a<tm1Wac>/Scn1a<tm1Wac> PMID:16921370; Scn1a<tm2.2Kzy>/Scn1a<+> PMID:23922229; Scn1a<tm2.2Kzy>/Scn1a<tm2.2Kzy> PMID:23922229; 1 more
- Senp2 (SUMO/sentrin specific peptidase 2): Senp2<tm1Eyeh>/Senp2<tm1Eyeh> PMID:25189211
- Slc1a2 (solute carrier family 1 (glial high affinity glutamate transporter), member 2): Slc1a2<tm1Kta>/Slc1a2<tm1Kta> PMID:9180080
- Slc25a12 (solute carrier family 25 (mitochondrial carrier, Aralar), member 12): Slc25a12<Gt(OST123999)Lex>/Slc25a12<Gt(OST123999)Lex> PMID:15987682
- Slc2a1 (solute carrier family 2 (facilitated glucose transporter), member 1): Slc2a1<Rgsc200>/Slc2a1<+> PMID:31399478
- Slc9a1 (solute carrier family 9 (sodium/hydrogen exchanger), member 1): Slc9a1<tm1Smb>/Slc9a1<tm1Smb> PMID:10199808
- Snap25 (synaptosomal-associated protein 25): Snap25<tm1Mtaka>/Snap25<tm1Mtaka> PMID:21949876
- sps (spontaneous seizure): sps/sps PMID:1363040
- Syn1 (synapsin I): Syn1<tm1Sud>/Syn1<tm1Sud> PMID:7902212
- Syn2 (synapsin II): Syn2<tm1Sud>/Syn2<tm1Sud> PMID:7777057
- Synj1 (synaptojanin 1): Synj1<tm1Pdc>/Synj1<tm1Pdc> PMID:10535736
- Tal2 (T cell acute lymphocytic leukemia 2): Tal2<tm1Thr>/Tal2<tm1Thr> PMID:11071772
- Tppp (tubulin polymerization promoting protein): Tppp<tm1.1(KOMP)Vlcg>/Tppp<tm1.1(KOMP)Vlcg>
- Usp18 (ubiquitin specific peptidase 18): Usp18<tm1Dez>/Usp18<tm1Dez> PMID:12208842
- Wwox (WW domain-containing oxidoreductase): Wwox<em1Mald>/Wwox<em1Mald> PMID:36828035
- Zfp14 (zinc finger protein 14): Zfp14<tm1b(KOMP)Wtsi>/Zfp14<tm1b(KOMP)Wtsi>

Further genes annotated to more specific terms (112):
Slc12a5 Vcp Kcna2 Ap3b2 Ube3a Adgrv1 Amph Gad2 Dgke Aldh5a1 Neu1 Epm2a Elfn2 nmf391 Clcn7 Sgce Prrt2 Mecp2 Celf4 Efhc1 Eml1 nur33 Tmem151b Ryr2 Bloc1s6
Otc Nr4a3 Qki Slc17a5 Ctsd S1pr2 Xic Cacna2d2 cri Itpr1 Gabbr2 Gria2 hpc Slc7a10 Syngap1 Atp7a Mbnl2 Kdm1a Snap91 Agpat1 Plp1 Mcoln3 Tecta Scn1b Cit
Sptbn2 Ppargc1a Akt3 Gabrg2 Kcnc2 Fyn Hcn2 Kcnq2 Helt Chn1 Pah Cacna1a Bckdk Nmf31 Kcnt1 Pacsin1 Slc13a1 Tpp1 hael Acp2 Eef1d Scn8a Nrp2 Slc25a46 Cntn5
Neurod2 Elp1 Slc6a5 Npas4 Atxn7 Gabra1 Arx Fcgr2b Lhx6 Scamp5 Ptgs2 Htr2c Neurod1 Plaur Thrb Zfp24 Lgi1 Plppr4 Nhlrc1 Gabbr1 Hnrnph2 Glra1 Psap Cstb Clcn3
Htt Rai1 Fosb Myo5a Szt2 Slc32a1 Chrna4 Tbc1d24 Kcnj6 Msx2 sims Ppt1
